Transcription factor: ZNF599 (zinc finger protein 599)
Species: Homo sapiens
Database: ChEA3 tissue library, urinary
Content: genes co-expressed with the factor in samples of this tissue

Co-expressed genes (300):
AL360294.1, IDO2, RP11-229P13.2, AC110926.4, STMND1, IAPP, AC009967.3, NPAP1P3, IZUMO1, ZNF101, ZNF136, DUSP28, ZBTB8A, FUT2BP, C2orf80, MYL10, RP11-820K3.3, PLA2G2C, ZNF7, PMCHL1, TSPAN10, RP11-791G16.2, DZANK1, C17orf75, SPACA7,
KLK10, GABPB2, SPATA31C1, AC005176.2, AP006285.1, AP006285.2, RP11-347J14.4, ARHGAP42P4, HMGB1P39, ARPIN, ZNF789, NBR2, AC010287.1, RP5-859M6.1, GCM1, TRAPPC5, ZBTB25, RP11-606M12.1, RP11-333E13.4, DAPK2, PDILT, CHST12, FANCD2OS, RP11-1016B18.1, MAGEB10,
YIPF4, C3orf70, TSLIG1, SPRYD4, FCAR, ZNF713, ZNF766, RP11-266I3.1, APOF, EIF3EP2, PLCXD1, ZNF382, PCBD2, NOTO, FBXO43, GMEB1, HEATR9, C9orf85, PRR27, PNLIPP1, PSTK, FAM177A1, RP11-34P1.1, YWHAQP5, TNFRSF9,
RBM23, TMC1, SLC36A3, APOBEC3A, LY6G5C, GCNA, RPL7AP65, XXBAC-BCX105G6.12, PSPN, ORAI2, AC006509.7, MILR1, AC105339.1, AC111200.2, VENTXP4, DRC8, CA5A, RP11-44D5.1, DNAJC5B, RSPH10B2, TERB2, MAST1, AP1M1, RPS6P20, POMT2,
TBXA2R, IMMP1L, GATD1, AMD1P4, MTPAP, RPL30P11, METTL2B, IL40, CYB561A3, STKLD1, CYP4F30P, ITGA2B, HSCB, MORN3, ZNF383, AC108925.1, MARCHF9, OPA3, GPN2, SLC35E3, TRAF3IP2, RPS20P22, BCAS4, CEP19, TYW5,
RPP14, AGO3, ZDHHC24, GFI1B, COX6B2, DHRS7B, RP11-648O15.1, RP11-286N22.8, AC068044.1, PCDH11X, FBXL20, DAND5, EFCAB11, IZUMO2, MTND2P12, ING5, WDR73, NOL9, OR1AB1P, LY6G5B, ISLR2, PRAM1, TM2D1, AC092933.4, MRLN,
MTND4P30, UBE2L5, PRXL2C, TRIM73, TCEANC, TLCD2, ZNF445, CFAP300, BPIFB5P, ABCB9, COG8, LRRC36, FAM131A, FTLP10, NEK9, RP11-1348G14.1, NPAP1P2, ZNF557, PBOV1, HEMK1, TAS2R3, TRPC5, RP5-961K14.2, UBE2V2, RP11-449H3.1,
ST3GAL2, SMAD2, NANOG, TRAPPC2, VTI1A, PSMD9, RP11-444E17.6, TRIM59, HMGB3P21, AC007325.1, NDUFB4P8, ART3, CABP4, TSLIG3C, TMEM67, ARHGAP42P5, BTN2A3P, LAT2, AC016712.1, DNAAF6, FLJ42102, CCDC38, AP5S1, FAM227A, FBXO48,
TVP23C, HAMP, RPL21P135, EXD1, PANO1, RP11-597G23.1, THAP6, FAM153CP, EPB41L4A, GTF2IP11, ARL5C, SCAND2P, KRT8P29, MDM4, ZNF230, SNRPD1, UBE2Q2P2, RILPL1, TRIM72, DFFB, GPR12, ANKLE2, TMEM192, RSPH3, PEX26,
ZNF829, MTND1P10, BTBD18, IRGQ, NRDE2, MPIG6B, DDX17, TMEM68, HIF1AN, RP1-296G17.3, RPS27L, ADGRD2, ZNF70, AC013474.4, P2RX5-TAX1BP3, ASB18, KCNK6, SPATA21, AL354828.2, C1orf167, AKR1D1, CA6, ACAN, RP11-77H9.1, RPS18P13,
C15orf40, PCDHA10, LRIG2, NSRP1, GATAD1, MPV17L, SETDB2, EPN1, RP4-675G8.3, WDR31, ZNF419, SWSAP1, BRDT, PSMD10P2, METTL6, RP11-483G21.3, BTBD10P2, MTCO1P15, LGSN, COX18, AC073551.1, GREB1, NUP210L, SMIM7, CTD-3105H18.14,
RAD51D, TRUB2, ZNF891, NT5DC3, ZNF90P3, AACS, HMGB1P8, KLB, RP13-198D9.4, DNAJC7, NIPA2P4, AL354828.1, TAF8, VTI1BP4, PRKN, ZNF431, BCLAF3, FCRL2, COQ6, TMPRSS7, CTD-2245F17.3, SLC19A4P, MTCO3P21, HINFP, LINC02210
